Organism: Arabidopsis thaliana
Source: Gene Ontology annotations
Aspect: biological process
Evidence codes: IBA biological aspect of ancestor; IEA electronic annotation; ISS sequence or structural similarity

Genes annotated directly (4):
- ALDH3F1: involved in, IEA; IBA
- ALDH3H1: involved in, IEA; IBA
- ALDH3I1: involved in, IEA; IBA
- ALDH7B4: involved in, ISS

Further genes annotated to more specific terms (57):
- GLX2-5 (glyoxalase 2-5)
- AT1G22430 (GroES-like zinc-binding dehydrogenase family protein)
- AT5G24760 (GroES-like zinc-binding dehydrogenase family protein)
- GLX1 (glyoxalase/bleomycin resistance protein/dioxygenase superfamily protein)
- SOS4 (pfkB-like carbohydrate kinase family protein)
- SFGH (S-formylglutathione hydrolase)
- ADH1 (alcohol dehydrogenase 1)
- DXPS3 (1-deoxy-D-xylulose 5-phosphate synthase 3)
- DXR (1-deoxy-D-xylulose 5-phosphate reductoisomerase)
- HDR (4-hydroxy-3-methylbut-2-enyl diphosphate reductase)
- AT4G22110 (GroES-like zinc-binding dehydrogenase family protein)
- HDS (4-hydroxy-3-methylbut-2-enyl diphosphate synthase)
- TPI (triosephosphate isomerase)
- LOI1 (Pentatricopeptide repeat (PPR) superfamily protein)
- AT3G45310 (Cysteine proteinases superfamily protein)
- GLX2-1 (glyoxalase 2-1)
- AGT2 (alanine:glyoxylate aminotransferase 2)
- ICL (isocitrate lyase)
- AT1G63290 (Aldolase-type TIM barrel family protein)
- PDX1.1 (pyridoxine biosynthesis 1.1)
- RPE (D-ribulose-5-phosphate-3-epimerase)
- ALP (aleurain-like protease)
- DJ1B (Class I glutamine amidotransferase-like superfamily protein)
- PDX2 (pyridoxine biosynthesis 2)
- HOT5 (GroES-like zinc-binding dehydrogenase family protein)
- DJ1D (Class I glutamine amidotransferase-like superfamily protein)
- AT1G22440 (Zinc-binding alcohol dehydrogenase family protein)
- AAE7 (acyl-activating enzyme 7)
- RSR4 (Aldolase-type TIM barrel family protein)
- AT1G67280 (Glyoxalase/Bleomycin resistance protein/Dioxygenase superfamily protein)
- PPOX
- AT1G08110 (lactoylglutathione lyase family protein / glyoxalase I family protein)
- MLS (malate synthase)
- GLY2 (Metallo-hydrolase/oxidoreductase superfamily protein)
- DJ1A (Class I glutamine amidotransferase-like superfamily protein)
- CDPMEK (4-(cytidine 5'-phospho)-2-C-methyl-D-erithritol kinase)
- TIM (triosephosphate isomerase)
- AT1G64710 (GroES-like zinc-binding alcohol dehydrogenase family protein)
- PDX1L4 (putative PDX1-like protein 4)
- PLR1 (NAD(P)-linked oxidoreductase superfamily protein)
- RSW10 (Ribose 5-phosphate isomerase, type A protein)
- CLA1 (Deoxyxylulose-5-phosphate synthase)
- AT1G32780 (GroES-like zinc-binding dehydrogenase family protein)
- AT5G44520 (NagB/RpiA/CoA transferase-like superfamily protein)
- SCP2 (sterol carrier protein 2)
- ISPF (isoprenoid F)
- AGT (alanine:glyoxylate aminotransferase)
- ISPD (Nucleotide-diphospho-sugar transferases superfamily protein)
- DJ1C (Class I glutamine amidotransferase-like superfamily protein)
- RPI2 (ribose-5-phosphate isomerase 2)
- GLX2-4 (glyoxalase 2-4)
- AT5G06580 (FAD-linked oxidases family protein)
- DXPS1 (1-deoxy-D-xylulose 5-phosphate synthase 1)
- EMB3119 (Ribose 5-phosphate isomerase, type A protein)
- AT5G42250 (Zinc-binding alcohol dehydrogenase family protein)
- PDX1.2 (pyridoxine biosynthesis 1.2)
- AT2G46580 (Pyridoxamine 5'-phosphate oxidase family protein)

GO term: aldehyde metabolic process
The chemical reactions and pathways involving aldehydes, any organic compound with the formula R-CH=O, as carried out by individual cells.
Identifier: GO:0006081
Synonyms: aldehyde metabolism; alkanal metabolic process; alkanal metabolism
Parent terms: is a metabolic process
Child terms with annotated genes: methylglyoxal metabolic process (12); vanillin metabolic process (2); glyceraldehyde-3-phosphate metabolic process (18); pyridoxal metabolic process (1); pyridoxal 5'-phosphate metabolic process (9); aldehyde biosynthetic process (13); aldehyde catabolic process (24); formaldehyde metabolic process (10); glyoxylate metabolic process (6); glyoxal metabolic process (3)
